Organism: Homo sapiens
Source: Harmonizome dataset HPO Gene-Disease Associations
Set type: phenotype
Association: gene-phenotype associations by mapping disease genes to disease phenotypes
Measurement: association by data aggregation

Genes (29):
CTLA4 PTPN22 TSC1 NOD2 COL3A1 IL23R DNASE1L3 TRAF3IP2 HLA-B GDF2 CLEC7A ACVRL1 C4A CARD9 PRTN3 IL17F TSC2 IL12B HLA-DPB1 IL12RB2 STAT4 TLR4 STAT1 IL10 IL17RA
SMAD4 MEFV MLX ENG

Gene set: hemoptysis
Coughing up (expectoration) of blood or blood-streaked sputum from the larynx, trachea, bronchi, or lungs. (Human Phenotype Ontology, HP_0002105)
Link: http://compbio.charite.de/hpoweb/showterm?id=HP:0002105
